Transcription factor: ZNF564 (zinc finger protein 564)
Species: Homo sapiens
Database: ChEA3 tissue library, adipose
Content: genes co-expressed with the factor in samples of this tissue

Co-expressed genes (299):
SMIM8, ZNF140, XX-CR54.1, ZNF701, NKAPP1, SUGT1, CC2D2B, RP11-113D6.10, ARK2N, SPOPL, KIF27, MED6, ZNF529, CIBAR1, ZNF525, SNX18P3, OBI1, TAOK1, PZP2P, LRRC37BP1, RP11-1023L17.1, RP11-33B1.1, PTEN, RP11-381O7.3, ZFP90,
BP-2189O9.2, PGGT1B, POLR1HASP, EDRF1, RPL23AP32, OR2C3, CREB1, RP11-295P9.13, ALG1L2, PKD2L2, NFATC3, RRN3P2, PLGLB1, MCPH1, CASP8AP2, ZNF718, ZNF267, RP11-184J23.2, ZNF611, SUGT1P3, ZNF596, TMEM161B, PRPF18, USP3, SLC71A3P,
BMS1P2, ARMH4, TMEM260, TUBGCP3, RP3-449O17.1, FBXO25, HNRNPU, RP11-755J8.1, GUCY2C, ZBTB35, SLC30A5, ANKRD18A, RP1-131F15.2, RP11-506B6.7, SIAH1, SPAAR, AC006116.20, LRRC37B, ATP6AP1L, ZNF727, TUNAR, RPL23AP18, RP11-128B16.5, SERTAD4BP, NBPF1,
ZNF808, SETMAR, GHRL, RP13-33H18.1, UBXN8, TMF1, KCNJ13, CALCB, ANKRD20A5P, ZNF816, ZNF550, PRICKLE2, RP11-236F9.2, AC007283.4, IFT38, TIMM23B, ZRANB1, AC093642.5, MCMDC2, BMS1P22, FRG1HP, KIZ, RP11-43F13.1, ADAM20P1, HSPA14,
ZNF839, HLA-DPB2, CECR7, OR2A1, DUXAP9, RP11-848P1.9, WEE2, UBE2L5, PARGP1, ZNF154, SPDYE1, FAM91A1, EIF2AK3, EEF1DP7, CPSF1P1, TAS2R12P, RNASE4, ZNF337, ZC3H6, BBOF1, SEC22B, ZC3H10, ALG10, RPL23AP34, RP11-23J18.1,
ROCK1, RXYLT1, ZNF518A, PTCHD3P1, ZNF19, ULK4P1, KRT18P31, AC129778.2, RP11-465B22.3, PPP1R2, SSUH2, ZNF649, BMS1P17, AC130709.1, AF011889.5, BP-2171C21.2, CD99P1, RP5-1021I20.4, RP11-141C7.2, LCORL, HSD3BP4, RP11-686G8.1, ZNF137P, ORC3, BMS1P4,
MRPS31, BMS1P3, WRN, RP11-23J9.7, CDYL2, RP11-504P24.3, RPL18P10, OGFRL1, LRRC7, IGSF5, RP11-815J4.6, ZNF101P2, C21orf91, PARG, ZNF256, TMEM62, AC009120.3, CIMIP6, RP11-458D21.5, SDHAP1, IFT70B, SEPTIN14P19, TPTE2P5, ASXL3, RAB28P5,
MTRF1L, CSPG4P11, SNRK, HAPSTR1, SYNJ2BP, HCG27, CHMP4A, CLSTN2, PRSS51, RP11-119D9.4, TAF1, AC007875.2, CTD-2104P17.1, BMS1P1, GNRHR, RRN3P3, KRT18P60, VMA12, RP11-260N14.1, NUDT3, CDH9, ZNF626, MEF2C, DET1, DYNAP,
PSPC1, ZNF57, ADAM21, PDPK2P, CCDC192, EPC1, GOLGA8M, RP11-98J23.2, MYOT, RP11-506K19.1, SCAMP1, MS4A15, ANKRD20A17P, R3HDML, OR7E13P, CEP164P1, ANKRD18EP, MED28P7, RPS10P28, SERPINA15P, YTHDF3, CARD14, INSL6, CCDC196, RP11-848G14.2,
RPL23AP1, RAD9B, KLRA1P, AC004381.8, RP11-403I13.4, NBEAP3, RP11-100G15.12, RPL23AP11, SPDYE18, AC092835.2, FTCDNL1, RP11-369J21.13, DENND6A, PDXDC2P, OR2A4, RPL23AP64, SYT16, RSU1P2, XXBAC-BPG181B23.6, GUSBP2, RPS10P14, CR848007.2, ENPP7P1, UHRF2P1, AC000095.12,
BP-21264C1.1, OR7E12P, GANC, ENPP7P4, SCN1A, RP11-119J18.1, LINC00674, ZNF839P1, RP11-231C14.6, ZNF705EP, EAF1, AC007272.3, ANOS2P, HNRNPA1P68, RP11-113C12.4, RP11-330M2.4, KRT18P7, CYP4A27P, RP11-885B4.2, RP11-574E24.3, BX004987.1, INHCAP, RP4-777O23.3, RSU1P3, RP11-467J12.4,
GPR79P, RP11-206L10.8, AKR1C8, PGR, KRT18P57, RP11-508N22.9, CTNNA2, CCDC150P1, CTXND1, FAM149B1, GJA9, MTERF1, ERLEC1P1, RP11-84A14.6, CTD-2285G11.1, ERVK3-1, DEFB109A, SRP54-AS1, TRIM31, SERGEF, OR52H2P, RP11-6B6.3, CFAP47, PFN1P4
